Relations of Homo sapiens CD207 in curated interaction databases, through Pathway Commons

CD207 interacts with ATP6AP2 (BioGRID) [PMID 33961781]; C18orf21 (BioGRID) [PMID 33961781]; CIT (BioGRID) [PMID 31586073]; CLEC4F (BioGRID) [PMID 33961781]; CREB3 (IntAct/BioGRID) [PMID 25910212]; ERGIC3 (IntAct/BioGRID) [PMID 32296183]; GRAMD2B (IntAct/BioGRID) [PMID 25910212, 32296183]; HSPA8 (IntAct/BioGRID) [PMID 28514442, 33961781]; KLHL11 (BioGRID) [PMID 33961781]; MBNL1 (BioGRID) [PMID 33961781]; PDE4DIP (IntAct/BioGRID) [PMID 28514442, 33961781]; PTDSS1 (BioGRID) [PMID 33961781]; RIPPLY3 (BioGRID) [PMID 33961781]; RPS27A (BioGRID) [PMID 30021884]; SCARA3 (BioGRID) [PMID 26186194, 33961781]; SCD (IntAct/BioGRID) [PMID 32296183]; SEC22A (IntAct/BioGRID) [PMID 32296183]; ST6GALNAC6 (BioGRID) [PMID 33961781]; STX17 (BioGRID) [PMID 33961781]; SUSD3 (IntAct/BioGRID) [PMID 26186194, 28514442, 33961781]; TBC1D22B (IntAct/BioGRID) [PMID 28514442, 33961781]; UBA52 (IntAct/BioGRID) [PMID 30021884]; UBB (BioGRID) [PMID 30021884]; UBC (BioGRID) [PMID 30021884]; ZCCHC12 (IntAct/BioGRID) [PMID 32296183].